# hsa-miR-95-3p

Organism: Homo sapiens
Source: ENCORI (starBase), predicted sites supported by Argonaute CLIP-seq

Targets (192):
ACBD3, ACVR2B, AFF4, AL355312.5, ARHGEF17, ARID1A, ARPP19, ATG2B, ATP13A3, ATP2B1, BCAT2, BCL7A, BOD1L1, BTBD7, C19orf25, CALM1, CALM3, CANX, CCDC6, CCND1, CCND2, CDC50A, CDC6, CDK6, CDKN1A,
CDON, CDV3, CGGBP1, CGNL1, CHD7, CIAPIN1, CLN8, CLSTN1, CPOX, CPSF4, CRCP, CREBL2, CTNND2, CTSD, CUL4B, DCTN4, DDX17, DDX3X, DGCR2, DICER1, DLX2, DNAJC13, DNAJC16, DNAJC24, DOCK10,
EHMT1, EID1, EIF3B, EP400, ETNK1, EXOC5, FAM107B, FAM171A1, FNBP1, FOXK1, FZD4, G3BP2, GABRB2, GALNT4, GATA3, GCLC, GDAP2, GHITM, GMNN, GNAI2, HABP4, HDGF, HEY1, HLA-C, HNRNPA3,
HSPA12A, IGF1R, ILF3, IMMP1L, INKA2, IPO5, IQGAP1, JCAD, KBTBD6, KCTD10, KCTD12, KCTD2, KIAA1549L, KLF5, KMT5B, LDLR, LIFR, LPCAT1, LRATD2, LRP11, LRRC8A, MAP2K7, MAPKAPK2, MCAM, MCCC2,
MMP1, MSN, MTSS1, MYH9, MYO18A, MYO5A, NAV2, NBR1, NDST1, NFIX, NIPSNAP2, NR1D2, NR4A2, NUDCD3, NUP153, OSGIN2, PAICS, PALD1, PALS2, PCBD1, PDE4A, PIGY, PLEKHA1, PNN, POC1B-GALNT4,
PPARA, PPP6R2, PREP, PRKCB, PRPF38B, PSME4, PTPN11, PYURF, QDPR, QKI, RAB6A, RABGAP1, RAI14, RASSF2, RBM38, RCBTB1, RGS3, RND3, SEL1L, SELENOS, SETD1B, SIK3, SLC38A1, SLC6A6, SNX1,
SRF, ST8SIA3, STC2, SUMF1, SVIP, TACC1, TAOK1, TBC1D14, TBL1XR1, TENT4A, THRB, TIMCC, TJAP1, TMED10, TMEM168, TMEM181, TMEM245, TRAPPC14, TRRAP, TSPAN6, TTC3, TWF1, U2SURP, UBE4B, UBFD1,
UBXN2B, UPF3B, USP6NL, UXS1, VAPB, VPS18, WDR1, WSB2, YBX1, YME1L1, YTHDF1, ZBTB35, ZCCHC14, ZEB2, ZFHX3, ZNF12, ZNF697
